Organism: Homo sapiens
Source: Enrichr library Azimuth 2023
Set type: marker genes of a cell type
Resource: https://azimuth.hubmapconsortium.org/

Genes (9):
GZMM CD160 CCL4 KLRB1 CD8A LAG3 XCL1 XCL2 CCL3

Gene set: Bone Marrow-L2-CD8 Effector 3
